microRNA set: Highly expressed in Blastocyst derived
Species: Rattus norvegicus
Database: miEAA, Cellular miRNAome Highly expressed mature

microRNAs (8):
- rno-miR-10a-5p
- rno-miR-148a-3p
- rno-miR-191a-5p
- rno-miR-21-5p
- rno-miR-22-3p
- rno-miR-92a-3p
- rno-miR-92b-3p
- rno-miR-99b-5p
